Transcription factor: ZNF737 (zinc finger protein 737)
Species: Homo sapiens
Database: ChEA3 tissue library, innate immunity
Content: genes co-expressed with the factor in samples of this tissue

Co-expressed genes (300):
ZNF43, CTDSPL2, ZNF713, UBA3, ZNF708, C11orf58, NPAT, ERG28, TSLIG2, MOK, COMMD2, ZDHHC21, XXBAC-BPG181M17.5, AC104532.2, TMA16, PDHB, PNPLA3, RAB11A, RP11-43F13.1, RNASEL, IVNS1ABP, PMS1, HMGN2P4, TATDN1, MESD,
SNHG33, TMED4, MED31, C2orf69, PCYOX1, DZANK1, SNAPC5, SLC39A9, TMSB4XP4, SHLD3, PPP2R1B, CEP43, PMS2P4, ARV1, ANKRD39, UBXN8, DUSP28, SDR39U1, CLYBL, RP11-613M10.9, ING2, RP11-1021N1.1, C9orf85, TIMM10B, HSPA14,
CSTF1, MRS2, INHCAP, BOLA2B, FKBP7, THAP7, SMUG1, IDNK, HCG4P5, GOPC, ERCC3, CARF, ATG4C, NTNG1, MAP10, EPM2A, TSPAN12, PDCD2L, RNF121, WDFY1, CWC15, MPC1, STX16, AC018755.18, SRD5A3,
NCBP2AS2, CNNM3, LRRC47, PIP4P2, IMP3, LIN54, GOT2, HIBCH, SMIM7, ZNF254, RRAS, MCAM, TNNI2, LSM2, UBE2L5, LRRC37A5P, SIGLEC17P, AC027612.6, SUGT1P3, NUDT8, EGLN1P1, ABCC6P1, ABHD14A-ACY1, PCBD1, GTF2H1,
HEATR3, ZBTB49, AC000367.1, BSG, TCEA1, ALDH1B1, ZHX1-C8orf76, RPP14, ISCU, UQCR10, CCDC7, ZNF417, PIK3R1, CCDC25, EMC1, CRLF3, NIPSNAP1, ALDH4A1, EPDR1, NUBPL, DEMA1, HNRNPDLP3, URI1, RP6-166C19.12, RP6-166C19.13,
RP6-166C19.15, RP6-166C19.19, RP6-166C19.21, IGKV1-35, RPL7AP13, PIP5KL1, CTD-3092A11.1, CT47A10, CT47A2, CT47A3, CT47A4, CT47A5, CT47A8, CT47A9, DEFB112, RP11-359P18.2, RP5-1021I20.7, RP11-359P18.8, MED29, RP11-413N13.1, RP11-368M16.8, MTND4LP19, RP13-213K19.1, AC004022.7, RCE1,
AC087651.1, RP11-97I14.1, RP4-710L4.2, RP11-66B24.3, RP11-472F19.1, RP5-1014O16.9, RP11-265D19.8, IGHVIII-67-2, AC009161.1, RP11-25D10.1, TP53TG3GP, RP11-324E6.4, CTD-2526A2.5, RP11-432M8.10, LCE4A, RP11-598F17.2, AC063956.1, AC063956.2, RP11-568A7.1, RP11-744J10.2, ALG1, RP11-183E24.1, RP11-726G23.11, RP11-373F14.2, TRIM60P9Y,
YME1L1P1, CLUHP2, TP53TG3HP, H2AC2P, RBBP4P6, RP11-163I18.2, RP1-140K8.3, CTD-2151A2.3, RP11-363G10.3, CYP3A54P, CDY14P, CDY23P, NCSTNP1, RP11-21I4.4, SPRR2C, USP9YP17, MTCO1P52, TOMM22P6, COX6CP5, DEFB106A, RP11-292K15.1, CTD-2579N5.4, AC009969.1, OR2AS2P, RP1-197O17.3,
RP11-944L7.6, RP13-177J6.4, AC063976.2, RP11-42L13.2, RP11-467L19.6, RP13-34L8.7, IGKV1-22, RP11-490D19.11, TRAPPC2P7, IGLL4P, PRAMEF11, LL22NC03-23C6.15, MTND4LP16, RP11-666A1.7, RP11-993B23.1, AC005042.3, AL137164.1, CTC-457E21.7, RP11-192I24.1, RP11-443C10.3, RP11-90P16.2, RP4-730D4.1, RP6-29D12.2, ZYXP1, RP13-60P5.2,
RP11-359P18.5, AC009491.1, AL133475.1, CYP2C60P, IGLV3-26, RP11-369J21.11, RP11-716D19.1, DEFB133, CTD-2151A2.2, RP11-432M8.21, RP11-736N17.9, GS1-466O4.2, RP11-31H15.2, RP11-434J24.3, RP11-510N19.3, RP4-668E10.2, KRTAP19-6, RP11-82O2.2, ABC12-47043100G14.2, AC005042.1, AC005176.1, AC006499.9, AC007322.5, AC008622.1, AC008641.1,
AC009121.1, AC009947.5, AC010086.5, AC010141.8, AC010518.2, AC011380.1, AC012363.1, AC015818.6, AC016734.1, AC017019.1, AC018902.1, AC022210.1, AC026449.1, AC055866.1, AC069499.1, AC073130.2, AC087499.8, AC091304.1, AC098784.1, AC104581.1, AC105009.1, AC126407.1, AC137675.1, AL049872.1, AL135842.1,
AL138751.1, AL158839.1, AL356135.1, AP001506.1, AP001888.1, BPY2DP, BRK1P2, BTG4P1, CDY11P, CDY19P, CDY8P, CH17-184J24.2, CH17-184J24.3, CH17-184J24.4, CH17-184J24.5, CH17-220P3.1, CH17-220P3.2, CH17-220P3.3, COX6B1P7, CR759815.1, CR847794.1, CT476828.1, CT476828.10, CT476828.12, CT476828.13
